TG(18:3(9Z,12Z,15Z)/18:3(9Z,12Z,15Z)/20:4(8Z,11Z,14Z,17Z))
Homo sapiens, Harmonizome dataset HMDB Metabolites of Enzymes

Link: http://www.hmdb.ca/metabolites/HMDB55311
Set type: metabolite
Association: protein-metabolite associations by manual literature curation
Measurement: association by literature curation

Genes (34):
- APOA1 (apolipoprotein A1)
- APOA4 (apolipoprotein A4)
- APOA5 (apolipoprotein A5)
- APOB (apolipoprotein B)
- APOC3 (apolipoprotein C3)
- APOE (apolipoprotein E)
- CD36 (CD36 molecule (CD36 blood group))
- CEL (carboxyl ester lipase)
- CES1 (carboxylesterase 1)
- CETP (cholesteryl ester transfer protein)
- CPT1A (carnitine palmitoyltransferase 1A)
- CPT1B (carnitine palmitoyltransferase 1B)
- CPT2 (carnitine palmitoyltransferase 2)
- DGAT1 (diacylglycerol O-acyltransferase 1)
- DGAT2 (diacylglycerol O-acyltransferase 2)
- LIPA (lipase A, lysosomal acid type)
- LIPC (lipase C, hepatic type)
- LIPE (lipase E, hormone sensitive type)
- LIPF (lipase F, gastric type)
- LIPG (lipase G, endothelial type)
- LPL (lipoprotein lipase)
- MGLL (monoglyceride lipase)
- MOGAT1 (monoacylglycerol O-acyltransferase 1)
- MOGAT2 (monoacylglycerol O-acyltransferase 2)
- MOGAT3 (monoacylglycerol O-acyltransferase 3)
- MTTP (microsomal triglyceride transfer protein)
- P4HB (prolyl 4-hydroxylase subunit beta)
- PLB1 (phospholipase B1)
- PNLIP (pancreatic lipase)
- PNLIPRP1 (pancreatic lipase related protein 1)
- PNLIPRP2 (pancreatic lipase related protein 2 (gene/pseudogene))
- PNPLA3 (patatin like domain 3, 1-acylglycerol-3-phosphate O-acyltransferase)
- PNPLA4 (patatin like domain 4, phospholipase and triacylglycerol lipase)
- SLC27A1 (solute carrier family 27 member 1)
